Haliotis rufescens: curated Gene Ontology annotations
Source: UniProt-GOA
Evidence codes: EXP inferred from experiment; IDA direct assay; IGI genetic interaction; IPI physical interaction

acrosomal lumen (cellular component, GO:0043160)
- P04552 (Egg-lysin): located in, IDA PMID:7106382

protein-containing complex (cellular component, GO:0032991)
- Q9BP38 (Aragonite protein AP24): part of, IDA PMID:14648763
- Q9BP37 (Aragonite protein AP7): part of, IDA PMID:14648763

vitelline envelope (cellular component, GO:0060388)
- VERL (Vitelline envelope sperm lysin receptor): located in, IDA PMID:9192632

calcium ion binding (molecular function, GO:0005509)
- Q9BP37: enables, IDA PMID:19159266

metal ion binding (molecular function, GO:0046872)
- Q9BP37: enables, EXP (has input ChEBI:48828; has input ChEBI:49701; has input ChEBI:29108; has input ChEBI:49591; has input ChEBI:48775) PMID:18298090

protein binding (molecular function, GO:0005515)
- VERL: enables, IPI with UniProtKB:P04552 PMID:9192632
- P04552: enables, IPI with UniProtKB:Q8WR62 PMID:9192632
- Q9BP38: enables, IPI with UniProtKB:Q9BP37 PMID:14648763
- Q9BP37: enables, IPI with UniProtKB:Q9BP38 PMID:14648763

zinc ion binding (molecular function, GO:0008270)
- Q9BP37: enables, EXP (has input ChEBI:29105) PMID:18298090; enables, IDA PMID:19159266

protein homooligomerization (biological process, GO:0051260)
- Q9BP37: involved in, EXP PMID:18298090

shell calcification (biological process, GO:0031215)
- Q9BP38: involved in, IDA PMID:14648763; involved in, IGI with UniProtKB:Q9BP37 PMID:14648763
- Q9BP37: involved in, IDA PMID:14648763; involved in, IDA PMID:19159266

single fertilization (biological process, GO:0007338)
- P04552: involved in, IDA PMID:7106382

sperm-egg recognition (biological process, GO:0035036)
- VERL: involved in, IDA PMID:9192632
